regulation of siRNA processing
Sus scrofa, Gene Ontology annotations

Any process that modulates the frequency, rate or extent of siRNA processing.

Identifier: GO:0070921
Synonyms: regulation of chromatin silencing by small RNA, production of siRNA; regulation of production of siRNA involved in chromatin silencing by small RNA; regulation of production of siRNA involved in RNA interference; regulation of RNA interference, production of siRNA
Parent terms: is a regulation of regulatory ncRNA processing
Regulates: regulates siRNA processing
Aspect: biological process
Evidence codes: IEA electronic annotation

Genes annotated directly (1):
- TARBP2 (TARBP2 subunit of RISC loading complex): involved in, IEA
